monoatomic anion transmembrane transport
Dictyostelium discoideum, Gene Ontology annotations

The process in which a monoatomic anion is transported across a membrane. Monatomic anions (also called simple anions) are negatively charged ions consisting of exactly one atom.

Identifier: GO:0098656
Synonyms: anion transmembrane transport
Parent terms: is a monoatomic anion transport; is a monoatomic ion transmembrane transport
Child terms with annotated genes: chloride transmembrane transport (9)
Aspect: biological process
Evidence codes: IEA electronic annotation

Genes annotated directly (1):
- porA (hypothetical protein): involved in, IEA

Further genes annotated to more specific terms (9):
clcB clcA clcD clcC DDB_G0276663 DDB_G0290313 DDB_G0268074 clcF clcE
